# chemical compound accumulation: normal (1-phosphatidyl-1D-myo-inositol 3-phosphate)

Organism: Saccharomyces cerevisiae S288C
Source: Saccharomyces Genome Database phenotype annotations

Genes whose perturbation gives this phenotype (1):
- YMR1 (phosphatidylinositol-3-phosphatase YMR1): null, classical genetics PMID:15169871

Parent terms: is a chemical compound accumulation: normal
